Organism: Homo sapiens
Source: Enrichr library Rummagene transcription factors
Set type: gene sets mined from supplementary tables of open-access papers
Resource: https://rummagene.com/

Genes (2020):
EGFR, TXLNA, FXR1, RPL30, PCMT1, OGDH, TOR1A, DCTN2, AP1M1, RPSA2, XPO1, CC2D1A, NDUFV2, ABCD3, GUSB, CAPZA1, OXCT1, VPS39, RPL23, RPS8, HPD, GSR, PTCD3, COX6C, MYO1C,
LAMC1, GRHPR, MISP, HUWE1, DDX56, ANP32A, VPS26B, HSP90AB1, CHMP4BP1, NUP210, VPS33A, APOBEC3H, DHTKD1, EDF1, PDCD4, BTF3, AHNAK, SDHB, SNCG, LRRC59, AHCY, DHRS4L2, PPP2R1A, NEMF, FDPS,
ELP1, CS, PRRC2B, MAGED2, GNG12, RRAS2, STX12, URI1, DBT, LBR, OSBPL10, SKP1, DNAJC11, GNB2, MRPS16, ABCC1, HAGH, GCC2, PITRM1, U2AF1, DENND4C, IGF2R, MRPS5, HEXA, DECR1,
ATP6V0A2, ARL6IP5, TDRD3, BYSL, TRIM27, VAPB, SOD1, LIN7C, CCT5, PTGES2, DSG2, MLH1, MRPS27, WLS, TPP2, COL5A1, NUDT5, GLG1, IVD, MRPL46, NCAPG2, NPC2, ARF4, ABHD16A, CSNK2A2,
DNAJB1, PYCR2, RETSAT, PALLD, DHRS4L1, DNAJC2, HADHB, RPS2, RAP1B, NUP214, FOCAD, CIRBP, NOA1, NAPG, MDH2, H3C15, SNX9, SF1, FKBP9, DAZAP1, USP14, LRRC47, TANC1, RAB4A, RAVER1,
EPRS1, HMOX2, RPA1, NCAPH, NDUFAF2, ADAM9, CARS2, SMG1, RPL11, CSNK2B, SERPINB6, ACAT1, ERAP1, KHSRP, HMCES, ITPR3, CDC50A, PRPF8, SPTBN2, SOD2, DRG2, STX16, SNAP23, TMX1, AK2,
STRAP, SPATS2L, BCAS2, KIF11, TRMT10C, PFN1, NOP16, VDAC3, TUBA1C, TNFRSF10B, SRSF3, PRSS21, STRN, SRSF1, DDRGK1, RAB31, VPS28, GCN1, TM9SF2, MSH6, PDLIM7, MAP3K20, TRA2B, SNRPA, IDH3G,
MLKL, ACAA1, NAMPT, ZC3HAV1, DST, SEC31A, RAP1BL, VPS53, PUS1, CTSA, DYNC1LI1, CTAGE8, PLXNB2, CYRIB, NAA50, GGH, PAK4, ATP6V1C1, CD59, CLU, IQGAP1, GTPBP10, B4GALT1, RPL4, DHODH,
NELFE, PSMC5, L2HGDH, WASHC5, PRDX5, PSMD8, LMAN2, NAGLU, VPS13C, ECI1, SLC27A2, NTPCR, LSG1, CCNB1, EFTUD2, RAB3GAP2, RAB6A, RPS5, NPTN, ATP1B1, TGFBR1, ARL1, IKBIP, TXLNG, EIF2A,
RPS6, L1CAM, SCRIB, DDX19A, IDH1, STOM, EMG1, CUL3, PRDX3, MTHFD1, SWAP70, ATL2, EIF4H, CPSF7, PSMA5, ALG1L2, MRPS10, DNAJA3, C1QBP, NIPSNAP1, HNRNPAB, NCAPG, EIF2B1, PRDX2, EEFSEC,
SEC24A, VIM, ACTG1, GDI2, MIPEP, CTSB, OCIAD1, MAP4K4, BCKDHA, STAM, HADH, KIFC3, YWHAG, CHCHD3, ALDH3A2, GOLGB1, STXBP3, PDAP1, DERA, TMED2, PHB2, ACADVL, PABPC4, PSMC3, HSP90AB3P,
CKAP5, PIGG, RPL37A, RPS11, NAV1, TAGLN2, ENDOD1, CKMT1B, NUP93, CD55, KPNA2, VPS26A, PPA1, PUM1, ATP2A2, YWHAH, TARS1, RBM22, PRPF19, PSMD12, PTPN11, RPL26, ATAD3B, TMEM43, SUCLG2,
RALA, DYNC1LI2, MRPL19, CPSF6, ALG1, G3BP2, IARS1, CDC42BPB, RPL29, ATP2B1, DOCK7, SUPT16H, OSBPL8, MSI2, HACL1, TRIM29, SPTLC2, DNAJB11, HLTF, PREB, ALG5, SRPRA, PLIN3, KIF14, SCFD1,
STX7, MAN2A1, UPF1, ROCK2, HM13, TMX2, RFC2, CIT, DOCK1, FNDC3B, BASP1, PNPT1, PDCD5, EXOC5, MYH9, RPTOR, THOC6, HMGB2, LETM1, TUBB6, RPL7A, FECH, RPS13, BAG2, HSPA9,
NUP62, RTN4, IDH3B, SH3KBP1, CFL1, TPD52L2, BAIAP2, TXNRD2, PARP1, RPSA, HNRNPA3, SBDS, NUDT9, MDH1, TRIM28, PXDN, GLRX3, FLAD1, DDX20, CAPZA2, PATL1, LUC7L3, PGRMC2, CLINT1, PEBP1,
AP3B1, SERPINH1, HSPD1, VPS11, RAB12, CEP55, SNW1, TPD52, APOBEC3G, PAWR, REEP5, UBE2V2, SAMM50, DNAJC9, NENF, PRRC2C, SDF4, UGGT1, SART1, HSPB1, SHMT2, ZNF622, NSDHL, SF3B2, ACADM,
LASP1, CYB5R1, COASY, YBX3, MCM5, LTA4H, EIF4G1, RPL13A, SNRPD3, DYNC1I2, NAA35, FIS1, RPL18, MTHFD1L, SERBP1, VPS18, DNMT1, ACOT2, CTNND1, VWA8, SYNCRIP, BUD31, SHMT1, NCKAP1, RPL9,
ATP6AP2, DDX28, ATP5ME, SUCLG1, HNRNPA0, RAB1A, CALR, PEX14, EIF2AK2, RAB34, PKN2, ATP5MGL, PSMD13, S100A11, GSK3B, CTSC, SPAST, TMEM33, EIF3H, STIM1, YARS1, ADAR, ARL8A, DBN1, DHX29,
STXBP1, FARP1, NCLN, CTSD, ROR2, EIF2B5, UBTF, ETF1, GOLGA2, ELMO2, EPS15L1, TARDBP, SUB1, AIMP1, SNX6, PRPF4, PCID2, TRIM25, NPR3, CUL2, IDH2, PQBP1, DLST, EIF3A, HACL2,
CAPG, KRAS, DCP1A, RPL3, HNRNPH1, CYCS, PCBP2, NMD3, GRWD1, ATP1B3, RDH11, MATR3, PPIA, SRP9, VAMP3, PMPCB, FLNB, HSP90AA1, STT3B, MIA2, PPT1, BCLAF1, PLK1, ARHGDIA, LONP1,
HCFC1, DDX47, PELO, DIAPH3, DOCK5, GSTK1, GPI, NDUFAB1, HSPA4L, APMAP, NAPA, RANGAP1, NPM1, RPL26L1, CMPK1, PSME3, ARFGAP1, LRRC8D, LNPEP, NOSIP, PSMD11, HNRNPLL, PPP1CB, TUBGCP3, NAP1L1,
RAB23, IST1, FAM114A2, ACTN1, PHB1, MRPS34, CLIC4, ABCB6, SRP68, CELF1, SEC13, STK26, OSBPL9, SF3A3, ALDH5A1, TMEM205, HSPA14, ZMPSTE24, FASN, RAB2A, RTRAF, CYB5B, RPS14, RAB11B, VCP,
BAIAP2L1, COLGALT1, DSTN, DTYMK, RAB14, CDC42EP4, SEC11A, HNRNPK, CD63, CEP170, RMDN1, GIGYF2, SEC23B, ATP5PO, UFD1, MRPL37, DHCR7, TUT4, SMC3, GTPBP1, UBAP2, NDUFA9, ZNF598, RPL21, CNOT7,
NMT1, DNAAF10, SLC25A5, MZT2B, PSMA1, RAD23B, DLG1, PUS7, EXOC1, DNM2, NDUFA5, RPL34, WDR1, GART, BLMH, EHD2, FAM91A1, VAMP8, NIT2, HSPA5, OXSR1, VPS16, LIMS1, H3C13, NPLOC4,
ABI1, GORAB, PSMD7, TMX3, ATIC, AARS2, VAT1, SNX5, XRN1, SARS2, RPS3, CRIP1, MARCKS, ABHD10, NAA25, MYO1B, TNPO1, AARS1, TALDO1, TOMM22, MSN, CSRP1, CCT3, LYN, MAP4,
PAK2, EEF1B2, TXNRD1, XPO5, EPB41L2, CLUH, MRPL39, CCDC124, SNX12, ACTR2, SH2D4A, CAVIN1, DNAJC8, POLE, ADGRG2, CDC42, CNOT2, PODXL, NT5C3A, GNL3, RFC5, PRKDC, SLC39A10, ERLIN1, PRRC1,
ERH, TRAF4, SCP2, FH, BCCIP, PIGT, MMP15, ABCG2, ENAH, SLC12A4, ZC3H15, LGALS3, TOP2A, MID1, HYOU1, FAM120A, SCYL2, FLOT1, HSPH1, PREPL, RPL31, PAIP1, TPR, PLS3, CKB,
GSPT1, NEDD1, BZW2, PRDX6, ATP5F1C, EPPK1, SYPL1, SPECC1, FDFT1, HSPA4, RPS10, DBR1, GPD2, WDR11, CLPTM1L, ALYREF, ANLN, HSD17B12, SNTB2, AAAS, MRPL3, STAU2, USP7, NCSTN, LCLAT1,
TCF25, RAB17, FKBP15, DCAKD, ACADSB, CAB39, MESD, RPL7, RPS18, ALDH3B1, RAE1, ATL3, CNOT8, SNX3, ECI2, DHX8, TIA1, ARHGAP17, TECR, CACYBP, LRPAP1, PDLIM1, SURF4, SCD, IDE,
SDCBP, EZR, AGO2, POGLUT1, USP8, LAP3, COPB1, USO1, MRPL4, SRPK2, SSRP1, ATP6V1A, POGLUT2, MYO5A, APOBEC3B, TPT1P8, UQCRB, TUBGCP4, SORBS2, CUL4A, TIMM44, NUDT21, SRPK1, SNX27, PPIB,
TOE1, ZW10, MRTO4, SNRNP70, HSD17B10, CYC1, VLDLR, RTN4IP1, ERCC3, FLNA, GLS, RNH1, DDX5, RAB5C, MYL6, ATP5PB, ACO2, PACSIN2, MTOR, MCM4, PSMB5, ATXN2, LGALS1, VRK2, TMED9,
COX4I1, SCAMP1, KIF5B, AIFM1, USP5, PDCD6IP, AP2A2, RPS15, EIF3M, SF3B1, HSP90B2P, SLC25A11, EIF3E, CTAGE4, RPAP3, RAB20, UPF3B, METAP1, APRT, CWF19L1, SLC25A12, EIF3B, RPS4X, RDH13, FLOT2,
FEN1, SLC3A2, SRP54, VAMP7, DDAH1, DNAJB4, RPL13, CAPRIN1, EEF2, ERGIC3, NUP98, CALM1, VCL, SSR1, CAPNS1, PSMA4, YIF1B, SUMF2, ATP5F1A, PGD, NONO, CD9, ERLIN2, ANP32B, TSLIG3B,
NUDC, COBL, HSD17B11, WWP2, ERO1A, YTHDC2, SLC2A1, ARCN1, ANKRD17, HCCS, ABCF3, PCYOX1, BST2, NUCB2, BZW1, TTI1, AP1B1, NPEPPS, GRSF1, CCDC47, PCK2, RAB6D, PTK2, ACTB, MT-ND4,
RCN2, TPT1, ACTR3, PIGS, CDC27, ATP13A1, RAB13, NDUFS2, SPATS2, SRSF11, EFHD2, NPM3, RBMS2, RPS15A, GYS1, PRMT1, U2AF2, CNOT10, LARS2, ITPR1, NUFIP2, YWHAQ, SMC1A, RPS19, CORO1B,
RPF2, ATP5F1B, MARK2, ZC3H7A, PSMD3, SRSF2, MYDGF, ACLY, DDX18, RUVBL2, WASL, ANKHD1, NOP56, MPST, PSMB1, SMU1, PLOD3, DYNC1H1, KTN1, RRBP1, RDX, OARD1, APLP2, CD109, RPL23A,
POLR2A, PPIF, MPP7, PARP9, EIF1, WNK1, WASHC4, KPNB1, GEMIN5, NUCB1, FMNL1, BCKDHB, MCAM, PI4K2A, EIF2AK4, RHEB, PUM2, LGALS3BP, YWHAE, PFKL, CKAP4, GLB1, RPS17, ANKZF1, GNPAT,
CD44, CLTC, DAP, CYB5R3, LGMN, G3BP1, RPL5, CRELD2, YARS2, FLYWCH2, PCM1, COPS2, ETHE1, STIP1, CSK, EMC2, OAS3, PLOD2, FAR1, PEG10, CPD, USP10, WARS1, ACAA2, RPN2,
ABCB7, ACSF2, CKAP2, ABCF2-H2BK1, EML4, CAV1, BPNT2, NELFA, MRPS18B, GBA1, RNF213, ME2, P3H1, LDHB, SKIC8, METTL13, AHCYL1, HEATR1, CTAGE15, PNPLA6, CPOX, ARPC1B, PACSIN3, ELAVL1, PPP2CB,
YME1L1, TYMS, GRPEL1, TOMM40, COX5A, RMDN3, RBM4, NIFK, RHOG, DUSP12, SDHA, ACSF3, COPE, ARFGAP2, MGST3, SRPRB, RAB11FIP1, ABCD1, HARS1, EIF3G, AK4P3, DIMT1, NOLC1, ACTR1A, TUBB,
ALDH7A1, RALY, ATXN10, HNRNPR, RHOA, MRPL10, TUBA1B, CCT6A, WIPF2, CAVIN3, SHOC2, PSMA2, RPS27L, CPS1, RPL12, MYBBP1A, PDHB, APEX1, CANX, ANTXR1, CHORDC1, SLC25A13, RPL38, UBA1, FKBP4,
HSP90B1, CCT2, ASNS, SFPQ, RTCA, RPL37AP8, LARP1, SSBP1, CAMK2D, SPTBN1, PFDN6, NDUFA8, CLTA, TRAPPC8, MRC2, HNRNPF, THOC2, TOMM70, PPFIBP1, MYO1E, NIBAN2, KARS1, NPTX1, ACACA, CNOT9,
MCFD2, PFKP, NACA, NDUFS1, CAT, MYH10, PSMA6, CLPX, ATP6AP1, DHX36, MRPL45, CKMT1A, NARS1, PRCP, PTGES3, PLOD1, EIF4G2, MANF, PFDN5, YBX1, UFSP2, FKBP10, FAF2, SRSF7, INF2,
MRPS9, COPS4, NFS1, ATP9A, CAPZB, CORO1C, EMC7, PRRC2A, MRPS35, CAST, DNAJC13, TNPO3, LRRFIP1, MRPL1, MRPL13, BUB3, IGF2BP1, TMPO, SFN, IGF2BP2, YWHAZ, HNRNPDL, CAP1, GOSR2, EEF1E1,
TNFRSF10D, CYFIP1, CPNE8, MPRIP, TMOD3, RPL27, FKBP2, IFITM2, FADS1, GNAS, EEF1G, HDGF, EIF2B3, VDAC1, TOMM34, RPL8, PRSS23, DHX16, THRAP3, TXNL1, MSLN, MRPS23, GFM1, PYM1, EIF2B2,
ATAD3C, SUPV3L1, DNAJC3, NBAS, MBNL1, TWF1, IFI30, RHOT1, PLEC, NSF, CISD1, EIF3F, TXNDC12, SNRNP40, TUBB4B, CCT8, LAMA1, CENPF, DNAJB12, OLA1, LMAN1, IARS2, RAB6C, EIF4A2, HNRNPC,
EIF4E, PRKCSH, GALNT2, TBL2, FUS, SSB, DARS2, GLO1, UBE2I, NRAS, ARPC3, ACSL4, ETFB, GNAI2, ACOT13, SARNP, TTF2, STOML2, ANKLE2, ANP32CP, ETFA, GYG1, MCM7, RUVBL1, DAP3,
RANBP1, NLN, NOB1, TRAPPC11, SH3PXD2B, LAMTOR5, TIAL1, H3C14, RTN3, RBM47, ARHGAP1, COPG2, THEM6, CSDE1, NCAPD2, PIK3R4, PLBD2, LTN1, CNPY3, EIF5B, CDK2, GPRC5A, TMED10, PDIA4, SPTLC1,
PHGDH, S100A4, RPS29, COPA, PPP1CA, ABCF1, IMPDH2, BANF1, EHD1, SCYL1, NHERF2, CAND1, CDC123, LPGAT1, AP1G1, MACF1, TSN, HSPE1, PSMA7, EXOC4, TMEM165, ECHS1, CNOT3, PA2G4, CNP,
VASP, DDX3X, ELOC, PIN4, RPS25, MYOF, DHX30, ATXN2L, MTX2, MRPL15, TSLIG3A, RCN3, TMED1, AUP1, PDIA3, GORASP2, GBF1, OAT, SNX1, SLC35B2, MOV10, CHMP4B, PPID, M6PR, ACTN4,
TACO1, PKM, CPNE3, STX6, TNFRSF10A, ACSL3, PAICS, ANAPC7, IDH3A, RPL6, DNM1L, OPA1, UCHL5, DLD, GNA13, DHX57, ABCC4, ANKHD1-EIF4EBP3, PSMC4, COPG1, TXN, ALDOA, AP2B1, RPL17, TXNDC5,
GMPS, FANCI, B2M, RPL10A, PDS5A, SEC24D, YIPF5, NDUFA10, SRP72, ECE1, GALNT7, TCOF1, EXOC7, SLC16A1, CLPTM1, MCM3, H1-2, RAB9A, POLD1, BIN1, NOP2, DCTN4, MYPN, PSME2, RBM39,
EHD4, SLC25A10, DRG1, NAA15, EXOC3, ECH1, RACGAP1, PUF60, TAPBP, PDHX, GANAB, PDIA6, TFCP2, PLRG1, FKBP8, CPT1A, PCBP1, SPR, JAK1, RPS7, HNRNPA2B1, PSMB6, EBP, NXF1, TIMM50,
LARP4B, CYP51A1, TAP1, SCAMP3, AP3M1, PVR, POGLUT3, ACAT2, GNB4, NDUFB10, TUBG1, PGRMC1, DDOST, BTF3L4, PRPS1, SPTAN1, AKAP13, DDR2, SRP19, MRPL9, HINT1, NDUFS3, GOSR1, HINT2, NUP88,
PRDX4, LRP8, CHID1, COPS5, OTUD6B, EIF4A1, PTPN1, PLCB3, CLIC1, TCP1, AFG3L2, PGK1, PFAS, PPT2, TM9SF4, LRCH3, MRRF, SLC38A1, RARS1, PC, ATAD3A, CTAGE9, NAXE, ENO1, HNRNPCL1,
RPLP2, NF1, ERP44, CDK5RAP3, TFAM, DOCK9, PRPF31, HNRNPM, ANXA6, SEC61A1, CTTN, RRS1, HBS1L, ERMP1, S100A6, SEC24B, SPG7, TAOK1, UGP2, PPP2R5C, AIMP2, LMAN2L, SEC22B, SAMD4B, PARVA,
FTSJ3, PMPCA, AHNAK2, LAMP1, DNASE2, GAPDH, PRSS56, VPS45, XAB2, VPS50, HADHA, CTAGE1, UQCRC2, VDAC2, RSU1, LSM12, TM9SF3, AIFM2, MT-CO2, PYGB, ERP29, RAP2C, TRIOBP, MSH3, HNRNPCL2,
MRPS2, CTNNA1, LDLR, PTBP1, DIP2B, ATP2C1, LPCAT1, SRSF6, EIF4A3, ATP11C, RANBP2, CDC37, SNX2, SNAP29, TARS2, TACC2, HIBADH, RBM28, FLII, NARS2, RBM14, RAB1B, ELAC2, TKT, PTPRF,
GPX8, DYNLL1, FAU, ERAL1, PSME1, B4GAT1, TAOK3, AP3D1, TPBG, DDX17, S100A13, LSS, NUCLEOLIN, ATP6V0D1, XRCC5, ATP6V0C, MTPAP, KRT18, PSMB4, HSD17B4, PIGK, PSMC2, FXR2, SEC23IP, CDC5L,
CALU, EIF2S1, CALD1, STT3A, EXOC8, RHOB, SF3B4, ASCC3, RPS3A, RPL27A, GATD3, KHDRBS1, NME1, CLCN7, XPNPEP3, QSOX2, OSBP, NAT10, RRM1, LRRC40, RCN1, HDLBP, HNRNPU, EIF6, SEH1L,
RBM3, HNRNPL, EEF1D, GALNT6, RPL18A, CAD, BET1, SYMPK, IPO7, PPP2R5D, EIF2S3B, GAA, SF3A1, FSCN1, RPL36, SLIRP, ITGA3, PTPRS, LSM4, PLAA, VAPA, EDC4, AFAP1, HNRNPH3, ZNF207,
MCTS1, CLCC1, LONP2, PRKACB, FMR1, SMC4, ARPC5, PAFAH1B1, MZT2A, SLC30A1, CPT2, VTI1B, UNC45A, RPL36A, EIF4E2, NAA10, RAB21, FAM20B, FARSA, PAPSS2, NT5DC2, AP2A1, UQCRC1, MYCBP2, PGM1,
SND1, PTCD1, TMEM214, RSL1D1, POR, DKC1, RAI14, HGS, COL12A1, KYNU, PSMC1, SLC1A5, UBXN4, ATP1A1, ADPGK, ABCE1, LAMTOR3, RCC2, MRPL49, MTREX, RAB10, YWHAB, DSP, ARPC5L, P4HB,
AGPS, SPCS2, CARMIL1, ATAD1, EWSR1, PPP1R12A, SH3D19, FASTKD2, PRKAR2A, ITGB5, DDX1, HSPA8, LAMP2, AP2M1, CSNK1A1, SRRM2, LSM14A, MAPRE1, NOP58, RPS21, TRAPPC4, MRPL12, MBOAT7, CDV3, KIF1C,
NQO1, MOGS, METAP2, RPL22, SLC25A1, DIAPH1, EIF4B, ACOT1, CDK12, CCT4, ACAD9, DNAJC7, COPZ1, FARSB, IMMT, FTH1, STX5, EIF3I, UTP20, TFRC, LUC7L2, RPS12, IPO5, EBNA1BP2, EIF4ENIF1,
VBP1, EPHX1, GOT2, SPG21, CSE1L, PPA2, ARPC4, TOR1AIP2, MCAT, DDX24, DDX46, NDUFV1, PGAM4, ITGAV, ATP5MG, UBE2G2, RAPH1, FASTKD4, ABCC2, PTGFRN, RPS20, AGL, CLASP1, ARHGEF2, ILK,
MSH2, PSMD1, AK4, COX6B1, CNPY2, ELOVL5, GNA11, PTPRJ, SFXN1, SKIC2, SORD, APOBEC3D, DNAJA1, PSMC6, HNRNPUL1, YTHDF1, ICAM1, NUP155, ERGIC2, ECHDC1, ANXA11, MIA3, ERC1, SEC63, RBM12,
GRB2, RPL14, YTHDF3, PGAM5, MET, RACK1, PYCR1, PSMD6, SOAT1, SCARB2, NAP1L4, VPS29, MVP, CTPS1, CBR1, PSMD4, CNOT11, RAB1C, CCDC51, RAB35, G6PD, CISD2, EIF5, WDFY1, TSFM,
RPL24, PARK7, RPS24, PRKRA, EIF3K, LIMCH1, POP1, LDHA, ECSIT, DLAT, TNS3, RAB8A, PRDX1, HDHD5, UBR4, ALDH6A1, GOLGA4, ACOX1, BSG, YES1, LUZP1, LARP4, FKBP3, RAB32, LRPPRC,
GTF2I, TFB2M, NHERF1, MTCH2, PRPSAP1, ANXA1, UMPS, PSMB3, MRPL50, RPL35A, ALDH18A1, RPL22L1, RPS23, PCNA, RAB22A, OGT, FERMT2, DDB1, PTBP3, MAP7, SLC25A3, RAB18, SEC23A, DLG5, ECPAS,
EIF2S2, KPNA4, KPNA6, TRIP11, CTAGE6, FYN, MRPS7, EMC1, NELFB, DHCR24, PSMA3, S100A10, AHSA1, SLC7A1, VPS35, CNOT12, RTCB, PRKAR1A, GFPT1, CRIP2, ASS1, RAB5B, IGF2BP3, DDX6, CRYZ,
RBMX, AGRN, TUFM, PIK3C2A, DHX15, GTPBP4, UBAP2L, DDX39B, ITCH, MTHFD2, FHL2, MRPL44, LMNA, HEXB, LAMTOR1, NHSL3, SLC25A24, RAN, UNG, SMC2, APOBEC3F, SPECC1L, LANCL1, USP39, TOP3B,
SLC1A4, DHRS7, EPB41L1, PRC1, RPS16, GNAI3, P4HA1, UFM1, KPNA3, RBBP7, TRIP13, PFKM, PURA, SLC7A5, IFITM3, DHX9, LSM2, HIBCH, ATP5PD, PSMB7, AQR, KIF2C, COTL1, NUP205, SDF2L1,
DPM1, MRPS31, MINPP1, SACM1L, CCT7, MTDH, TMED3, RPL19, ACP2, RPL28, COMT, SNRNP200, SUCLA2, EIF2S3, TNFRSF10C, BRIX1, PSMD2, PTP4A1, ZC3H7B, TAP2, TNS1, SPCS3, CDK1, DARS1, MCM6,
MAP7D3, EIF3L, TUBGCP2, TMEM87A, RBM14-RBM4, HPDL, SF3B3, PTRH2, DNAJA2, HACD3, CAMK2G, HSDL2, BCL2L13, QPCTL, EDC3, TMED4, POFUT1, UFL1, GNS, TBC1D10B, LMO7, OCRL, DCTN1, YTHDF2, ERGIC1,
TEX10, GOLIM4, SPRYD7, PDHA1, SLC38A2, CUL1, LACTB2, NCEH1, VPS52, EMD, RFC4, CLASP2, DDX23, DYNLT3, ANXA5, FUBP1, WASF2, CARS1, PRMT5, DDX21, EXOC2, DAG1, ARFGEF2, API5, DNAJC10,
TLN1, RAB3GAP1, TCEA1, POLDIP3, MAN2B1, ILF3, HK2, ABCF2, RPS9, SEC24C, HSP90AA4P, VAC14, XRCC6, PRPF3, RAB7A, SMCHD1, ASPH, PSAT1, LAMB1, NPC1, NUP133, RPL32, TRAPPC3, WBP11, DAB2,
COPB2, MCCC2, SETD3, MOSPD2, ESYT1, ATPAF1, LIFR, PICALM, SLC16A3, TTK, ARPC2, ATP6V1B2, MRPS22, EIF2D, UPF2, HTATIP2, MAT2A, NUP160, POLDIP2, MRPS26, PDCD6, MAP2K1, PRORP, POLRMT, SFXN3,
PI4KA, JUP, TIMM13, TRAP1, RAB5A, RPL15, CNOT1, SCARB1, SRRT, FUBP3, SQSTM1, SNRPC, HNRNPD, KIF23, PSAP, ESYT2, GEMIN4, EIF3D, GPKOW, CD2AP, PON2, CRTAP, RPN1, CTSZ, TPM3,
AKR1B1, KIF2A, SKIC3, MPZL1, PDCD10, VARS1, ALDH9A1, NCBP1, ARF1, ECT2, EIF3J, GET3, PRPF6, TPI1, ANKFY1, ALDOC, ITGB1, MLEC, GTF2F1, ILF2, LIMA1, TIMM8A, SRP14, LAMTOR2, PGAM1,
RFC3, CLPB, CNBP, HNRNPCL4, SH3GLB1, PIK3C3, ATP6V0A1, TMED5, NSUN2, PKP3, RPS28, PDLIM5, CMSS1, DHRS4, BCAP31, GNB1, ACOT9, RECQL, SSR4, GTF2F2

Gene set: PMC5806898-pbio.2004411.s003.xlsx-MR Plot data-Gene Names NR3C2
Study: PMC5806898
